GO term: sulfur amino acid transport
Species: Mus musculus
Database: Gene Ontology annotations
Description: The directed movement of amino acids containing sulfur (cystine, methionine and their derivatives) into, out of or within a cell, or between cells, by means of some agent such as a transporter or pore.
Identifier: GO:0000101
Synonyms: sulphur amino acid transport
Parent terms: is a carboxylic acid transport; is a nitrogen compound transport; is a sulfur compound transport
Child terms with annotated genes: L-cystine transport (6); methionine transport (3); L-cysteine transport (5)
Aspect: biological process
Evidence codes: IEA electronic annotation; ISO sequence orthology

Genes annotated directly (1):
- Slc22a4 (solute carrier family 22 (organic cation transporter), member 4): involved in, ISO; IEA

Further genes annotated to more specific terms (13):
Slc1a4 Slc7a5 Nfe2l1 Slc7a9 Slc7a11 Ctns Slc43a2 Slc1a1 Slc3a2 Slc1a2 Slc3a1 Mfsd12 Slc7a13
